Kinase: MAPK1 (mitogen-activated protein kinase 1)
Organism: Homo sapiens
Source: KEA3, prePPI library
Content: binding partners predicted by PrePPI

Interacting proteins (2939):
AAGAB, AAK1, AAMP, AARS1, AARSD1, ABCA2, ABCC5, ABCE1, ABCF1, ABHD1, ABHD17B, ABHD2, ABI1, ABI2, ABI3, ABL1, ABL2, ABR, ABRA, ABTB1, ABTB2, ACAP1, ACAP2, ACBD6, ACIN1,
ACLY, ACO2, ACP3, ACTB, ACTG1, ACTN1, ACTN2, ACTN3, ACTN4, ACTR2, ACVR1, ACVR1B, ACVR1C, ACVR2A, ACVR2B, ACVRL1, ADA, ADAM10, ADAM15, ADAM17, ADAM9, ADIPOR1, ADK, ADM, ADRB2,
AGAP1, AGAP11, AGAP2, AGAP3, AGAP4, AGAP5, AGAP6, AGAP7P, AGER, AGFG1, AGFG2, AGGF1, AGO1, AGO2, AGO3, AGO4, AGRN, AGTR1, AIFM1, AIMP1, AIMP2, AIP, AJUBA, AKAP1, AKAP13,
AKAP6, AKIRIN2, AKT1, AKT2, AKT3, AKTIP, ALDH2, ALDH6A1, ALK, ALKBH8, ALS2, ALX1, ALX3, ALX4, ALYREF, AMD1, AMFR, AMHR2, AMOT, AMPD1, AMPD2, AMPD3, ANAPC10, ANK1, ANK2,
ANK3, ANKAR, ANKDD1A, ANKDD1B, ANKEF1, ANKFY1, ANKHD1, ANKIB1, ANKK1, ANKLE1, ANKLE2, ANKMY1, ANKMY2, ANKRA2, ANKRD1, ANKRD10, ANKRD11, ANKRD12, ANKRD13A, ANKRD13B, ANKRD13C, ANKRD16, ANKRD17, ANKRD2, ANKRD20A1,
ANKRD23, ANKRD24, ANKRD26, ANKRD27, ANKRD28, ANKRD29, ANKRD30A, ANKRD30B, ANKRD31, ANKRD33, ANKRD33B, ANKRD34A, ANKRD34B, ANKRD36, ANKRD37, ANKRD39, ANKRD40, ANKRD42, ANKRD44, ANKRD49, ANKRD50, ANKRD52, ANKRD54, ANKRD55, ANKRD6,
ANKRD63, ANKRD65, ANKRD66, ANKRD9, ANKS1A, ANKS1B, ANKS3, ANKS4B, ANKS6, ANKZF1, ANP32A, ANP32B, AP1G1, AP1M1, AP1S1, AP1S2, AP2A1, AP2B1, AP2M1, AP2S1, AP3D1, AP3M1, AP3M2, AP3S1, AP3S2,
AP5M1, APAF1, APBA1, APBA2, APBA3, APC, APOA1, APOA5, APP, APPBP2, APPL1, APRT, APTX, AQP2, AR, ARAF, ARCN1, ARF1, ARF4, ARFGAP2, ARFGAP3, ARFGEF1, ARFGEF2, ARFGEF3, ARFIP1,
ARFRP1, ARHGAP1, ARHGAP29, ARHGAP5, ARHGAP6, ARHGAP9, ARHGDIA, ARHGDIB, ARHGDIG, ARHGEF1, ARHGEF10, ARHGEF10L, ARHGEF11, ARHGEF12, ARHGEF15, ARHGEF16, ARHGEF17, ARHGEF18, ARHGEF2, ARHGEF25, ARHGEF26, ARHGEF28, ARHGEF37, ARHGEF38, ARHGEF4,
ARHGEF40, ARHGEF6, ARHGEF7, ARHGEF9, ARID1A, ARID5B, ARL8A, ARL8B, ARNT, ARNT2, ARPC1B, ARPC2, ARPC5, ARRB1, ARRB2, ARX, ASAP1, ASAP2, ASB1, ASB10, ASB11, ASB12, ASB13, ASB14, ASB15,
ASB16, ASB18, ASB2, ASB3, ASB4, ASB5, ASB6, ASB7, ASB8, ASCL2, ASF1A, ASH1L, ASH2L, ASMTL, ASNS, ASPG, ASPM, ASZ1, ATF2, ATF6, ATG10, ATG12, ATG3, ATG5, ATG7,
ATM, ATP1A1, ATP1A2, ATP4B, ATP5F1A, ATP5F1B, ATP6AP2, ATP6V0A1, ATP6V0A2, ATP6V0A4, ATP6V0C, ATP6V1B2, ATP6V1D, ATP7A, ATR, ATXN1, ATXN3, AURKA, AURKB, AURKC, AXIN1, AXIN2, BAIAP2, BAIAP3, BANF1,
BANP, BAP1, BARD1, BARHL1, BARHL2, BARX2, BAX, BAZ1B, BCAP31, BCAR1, BCAR3, BCCIP, BCL10, BCL2, BCL2L1, BCL3, BCL6, BCLAF1, BCOR, BCORL1, BCR, BECN1, BIRC2, BIRC6, BIRC7,
BLK, BLMH, BLNK, BLOC1S5, BLVRA, BMAL1, BMI1, BMP10, BMP4, BMP7, BMPR1A, BMPR1B, BMPR2, BMX, BOLL, BPHL, BRAF, BRAP, BRCA1, BRCA2, BRCC3, BRD4, BRF1, BRF2, BRSK1,
BRSK2, BSG, BSN, BTBD10, BTG1, BTK, BTLA, BTRC, BUB1, BUB1B, BUB3, BZW1, C1QA, C1QB, C1QBP, C1QC, C1R, C1RL, C1S, C2, C2CD3, C3AR1, C4BPA, C4BPB, CAB39,
CABLES1, CABLES2, CACNA1G, CACNB2, CACNB3, CACNB4, CACYBP, CAD, CADM1, CALCOCO1, CALML3, CALR, CAMK1, CAMK1D, CAMK1G, CAMK2A, CAMK2B, CAMK2D, CAMK2G, CAMKK1, CAMKK2, CAMKV, CAMP, CAMTA2, CAND1,
CANX, CAP1, CAPN1, CAPN2, CAPRIN1, CAPZA1, CAPZA2, CAPZB, CARD8, CARD9, CARNMT1, CASK, CASKIN1, CASKIN2, CASP1, CASP10, CASP2, CASP3, CASP6, CASP8, CASP8AP2, CASP9, CAV1, CAV3, CBL,
CBLB, CBLL1, CBX1, CBX3, CBX5, CCDC47, CCK, CCKBR, CCN1, CCNA1, CCNA2, CCNB1, CCNB2, CCNB3, CCNC, CCND1, CCND2, CCND3, CCNE1, CCNE2, CCNF, CCNG1, CCNG2, CCNH, CCNI,
CCNJ, CCNK, CCNL1, CCNL2, CCNO, CCNP, CCNQ, CCNT1, CCNT2, CCNY, CCNYL1, CCNYL2, CCNYL3, CCT2, CCT4, CCT5, CCT7, CD14, CD19, CD226, CD247, CD28, CD2AP, CD3E, CD40,
CD55, CD79A, CD86, CD9, CDA, CDC14A, CDC14B, CDC16, CDC20, CDC23, CDC25C, CDC27, CDC37, CDC42, CDC42BPA, CDC42BPB, CDC42BPG, CDC5L, CDC7, CDH1, CDH13, CDH2, CDK1, CDK10, CDK11A,
CDK11B, CDK12, CDK13, CDK14, CDK15, CDK16, CDK17, CDK18, CDK19, CDK2, CDK3, CDK4, CDK5, CDK5R1, CDK5R2, CDK6, CDK7, CDK8, CDK9, CDKL1, CDKL2, CDKL3, CDKL5, CDKN1A, CDKN1B,
CDKN2A, CDKN2B, CDKN2C, CDKN2D, CDKN3, CDX1, CDX2, CDX4, CEACAM1, CEBPA, CEBPB, CELF1, CELSR1, CENPE, CEP350, CEP43, CEP55, CEP57, CER1, CERT1, CFB, CFD, CFL1, CFLAR, CFP,
CFTR, CHAF1B, CHEK1, CHEK2, CHERP, CHM, CHMP1B, CHMP2B, CHRNA4, CHRNA9, CHRNB2, CHUK, CIAO1, CIITA, CILK1, CIRBP, CIT, CITED1, CITED2, CKS1B, CKS2, CLEC7A, CLIC4, CLIC5, CLINT1,
CLIP3, CLIP4, CLK1, CLK2, CLK3, CLK4, CLP1, CLPB, CLTA, CLTC, CLTCL1, CMTM3, CNKSR3, CNOT4, CNPPD1, CNR2, CNTD1, COBL, COG3, COG4, COG7, COL18A1, COL1A1, COPA, COPB1,
COPB2, COPG1, COPG2, COPS3, COPS4, COPS5, COPS6, COPZ1, COQ7, COQ8A, CPAP, CPEB1, CPEB2, CPNE6, CPNE7, CRCP, CREB1, CREBBP, CRK, CRKL, CRP, CRTAM, CRY1, CRY2, CRYAB,
CSDE1, CSE1L, CSF1R, CSK, CSNK1A1, CSNK1A1L, CSNK1D, CSNK1E, CSNK1G1, CSNK1G2, CSNK1G3, CSNK2A1, CSNK2A2, CSNK2A3, CSNK2B, CSTB, CTDSPL2, CTNNA2, CTNNAL1, CTNNB1, CTNNBIP1, CTR9, CTSD, CTSV, CTTN,
CTTNBP2, CUEDC2, CUL1, CUL2, CUL3, CUL4A, CUL4B, CUL5, CUL7, CYB5R4, CYLD, CYTH1, CYTH2, CYTH3, CYTH4, DAB1, DAB2, DAD1, DAG1, DAPK1, DAPK2, DAPK3, DARS1, DAZ1, DAZL,
DBH, DBNL, DCAF13, DCC, DCLK1, DCLK2, DCLK3, DCUN1D1, DDB1, DDC, DDIT3, DDR2, DDX1, DDX18, DDX27, DDX39A, DDX39B, DDX3X, DDX42, DDX5, DEDD, DEDD2, DENND1A, DENND1B, DENND5A,
DENND6A, DENR, DERL1, DERL2, DERL3, DFFA, DGCR8, DGKZ, DHODH, DHPS, DHRS2, DHX29, DHX9, DICER1, DIPK1B, DLAT, DLD, DLG1, DLG4, DLL4, DLX1, DLX2, DLX5, DLX6, DMBX1,
DMPK, DNAAF5, DNAJA1, DNAJA2, DNAJA3, DNAJA4, DNAJB6, DNAJB9, DNAJC1, DNMBP, DNMT1, DNMT3A, DOCK1, DOCK2, DOCK7, DOK1, DOK2, DOK3, DPF1, DPF2, DPYD, DPYS, DR1, DRD2, DSCAML1,
DTL, DTX3L, DUSP1, DUSP10, DUSP14, DUSP16, DUSP2, DUSP22, DUSP3, DUSP4, DUSP5, DUSP6, DUSP7, DUSP8, DUSP9, DYNC1H1, DYNC1LI1, DYNC1LI2, DYNLL1, DYNLL2, DYRK1A, DYRK1B, DYRK2, DYRK3, DYRK4,
DZANK1, E2F3, E2F4, EARS2, ECSIT, ECT2, EDEM3, EEF1A1, EEF1A2, EEF1B2, EEF1D, EEF1E1, EEF1G, EEF2, EEF2K, EFNB1, EFNB2, EFNB3, EFTUD2, EGF, EGFR, EGLN1, EGLN2, EGLN3, EHMT1,
EHMT2, EIF1, EIF1AD, EIF1B, EIF2AK1, EIF2AK2, EIF2AK3, EIF2AK4, EIF2B2, EIF2B4, EIF2B5, EIF2D, EIF2S1, EIF2S2, EIF2S3, EIF3A, EIF3B, EIF3C, EIF3D, EIF3E, EIF3F, EIF3G, EIF3H, EIF3I, EIF3J,
EIF3M, EIF4A1, EIF4A2, EIF4A3, EIF4B, EIF4E, EIF4E1B, EIF4E3, EIF4EBP1, EIF4EBP2, EIF4G2, EIF4H, EIF5, EIF5A, EIF5A2, EIF5AL1, EIF5B, ELAVL1, ELF1, ELK1, ELK4, ELL, ELOC, ELP3, EMD,
EMSY, EMX1, EMX2, ENAH, ENO1, ENO2, EP300, EPAS1, EPB41L5, EPHA10, EPHA2, EPHA3, EPHA4, EPHA5, EPHA7, EPHA8, EPHB1, EPHB2, EPHB3, EPHB4, EPHX1, EPO, EPOR, EPRS1, EPS15,
EPS8, ERBB2, ERBB3, ERBB4, ERCC4, ERCC6, ERCC8, ERF, ERN1, ERN2, ERO1A, ESPN, ESPNL, ESR1, ESR2, ESRRA, ESS2, ESX1, ESYT2, ETF1, ETNK1, ETNK2, ETS1, ETS2, ETV6,
EXO1, EXOC1, EXOC5, EXOSC10, EXPH5, EYA1, EYA2, EYA3, EZR, F2, F2R, F7, FADD, FAF1, FAF2, FANK1, FAR1, FARP1, FARP2, FARS2, FARSA, FBH1, FBXO7, FBXO8, FBXW11,
FBXW5, FBXW8, FCGR2B, FCN2, FECH, FEM1A, FEM1B, FEM1C, FEN1, FER, FERMT2, FES, FGD2, FGD4, FGD5, FGD6, FGF2, FGF5, FGFR1, FGFR2, FGFR3, FGFR4, FGR, FHL2, FHL3,
FIGNL1, FKBP15, FKBP1A, FKBP1B, FKBP4, FKBP5, FKBP8, FLAD1, FLNA, FLT1, FLT4, FN1, FNDC1, FOS, FOXA1, FOXC2, FOXD3, FOXE1, FOXE3, FOXG1, FOXM1, FOXN3, FOXO1, FOXO3, FOXO4,
FPGS, FRK, FRS2, FRS3, FSD2, FURIN, FUT8, FXR1, FYB1, FYN, FYRD1, FYTTD1, FZD6, FZR1, G2E3, G3BP1, G3BP2, GAB1, GAB2, GABARAP, GABBR1, GABPA, GABPB1, GABPB2, GABRR1,
GABRR2, GABRR3, GADD45A, GADD45G, GALK1, GALK2, GAPDH, GAPVD1, GARS1, GART, GATA1, GATA2, GATA3, GATA4, GATA5, GATA6, GBX2, GCC2, GCKR, GCLC, GCM1, GCN1, GDF2, GDI2, GFPT1,
GFPT2, GGA1, GGA2, GGA3, GHR, GHRHR, GHSR, GIN1, GINS1, GIT1, GIT2, GJA1, GJB5, GJD2, GLE1, GLI1, GLI2, GLI3, GLRA1, GLYR1, GMFB, GMPS, GNA11, GNA12, GNA13,
GNAI2, GNAI3, GNAO1, GNAQ, GNAS, GNB1, GNB2, GNB3, GNB4, GNB5, GNPTAB, GOLGA4, GOPC, GORASP2, GPANK1, GPHN, GPN1, GPN3, GPR55, GPS1, GRAP, GRAP2, GRB10, GRB14, GRB2,
GRIK5, GRIN1, GRIN2A, GRIN2B, GRIN2D, GRK1, GRK2, GRK3, GRK4, GRK5, GRK6, GRK7, GRM1, GRPEL1, GRPEL2, GSC, GSK3A, GSK3B, GSPT1, GSPT2, GSTM3, GSTO1, GSTP1, GTF2A2, GTF2B,
GTF2E1, GTF2F1, GTF2H1, GTF2H2, GTF2H2C, GTF2H4, GTF2H5, GTF2I, GTPBP4, GUCY2C, GUCY2D, H2AC4, H2AX, H2AZ1, H2AZ2, H3-3A, H4C16, HACD3, HACE1, HAND1, HAND2, HASPIN, HBEGF, HCFC1, HCK,
HCLS1, HDAC1, HDAC2, HDAC3, HDAC4, HDAC5, HDAC6, HDAC7, HECTD1, HELLS, HERPUD1, HESX1, HGS, HHEX, HID1, HIF1A, HINFP, HINT3, HIP1, HIPK1, HIPK2, HIPK3, HIPK4, HIRA, HLA-B,
HLCS, HLX, HMGB1, HMGB2, HMMR, HMX2, HMX3, HNF1A, HNF1B, HNF4A, HNRNPA1, HNRNPA2B1, HNRNPD, HNRNPK, HNRNPR, HNRNPU, HOMER1, HOOK3, HOPX, HOXA1, HOXA2, HOXA3, HOXA4, HOXA5, HOXA6,
HOXA7, HOXB1, HOXB13, HOXB2, HOXB3, HOXB5, HOXB6, HOXB7, HOXB8, HOXB9, HOXC10, HOXC11, HOXC4, HOXC5, HOXC6, HOXC8, HOXD1, HOXD10, HOXD12, HOXD3, HOXD4, HOXD9, HP1BP3, HPRT1, HRAS,
HRH2, HS6ST1, HSF1, HSF4, HSP90AA1, HSP90AB1, HSP90B1, HSPA1L, HSPA4, HSPA5, HSPA8, HSPA9, HSPB1, HSPD1, HTATSF1, HTR1D, HTR2A, HTT, HUS1, IAPP, IARS1, IBTK, ICMT, ID2, IDE,
IER3, IFI35, IFNAR1, IFNG, IFT52, IGBP1, IGF1R, IGFBP2, IGFBP3, IGFBP5, IKBKB, IKBKE, IKBKG, IL10, IL10RA, IL12B, IL16, IL1A, IL20RB, IL6, IL6ST, ILK, ILKAP, IMPACT, ING4,
INPP5D, INPPL1, INSR, INSRR, INTS2, INTS3, INVS, IPO5, IPO7, IPO8, IQGAP1, IQGAP3, IQSEC1, IQSEC2, IQSEC3, IRAK1, IRAK2, IRAK3, IRAK4, IRS1, IRS2, ITCH, ITGA2, ITGA4, ITGA6,
ITGAM, ITGB1, ITGB2, ITGB5, ITGB6, ITGB8, ITK, ITPK1, ITPR3, ITSN1, ITSN2, JAG1, JAG2, JAK1, JAK2, JAK3, JMJD6, JUN, JUNB, JUND, JUP, KALRN, KANK1, KANK2, KARS1,
KAT2A, KAT5, KAT6A, KAT8, KATNA1, KCNIP3, KCNJ8, KCNK3, KCNN1, KCNQ2, KCTD13, KCTD20, KCTD5, KDELR2, KDR, KHDRBS1, KIDINS220, KIF13A, KIF1B, KIF2A, KIF3A, KIF5B, KIN, KIR2DL1, KIT,
KLF1, KLF10, KLF11, KLF2, KLF4, KLHL6, KLHL8, KLRK1, KMT2A, KPNA1, KPNA2, KPNA3, KPNA4, KPNA5, KPNA6, KPNB1, KRAS, KRIT1, KRT1, KRT19, KRT8, KSR1, KSR2, L3MBTL1, LAMA1,
LAMA2, LAMA3, LAMA4, LAMA5, LAMB1, LAMTOR3, LARP4, LARS1, LAT2, LATS1, LATS2, LAX1, LBP, LCK, LCORL, LCP1, LDHA, LDLR, LEF1, LEPR, LHX1, LHX3, LHX5, LHX6, LHX8,
LHX9, LIFR, LIG1, LIG4, LIMK1, LIMK2, LIN28A, LIN28B, LIN7A, LIN7C, LIPE, LMAN1, LMBRD1, LMNA, LMNB1, LMNB2, LMO4, LMTK1, LMTK2, LMX1A, LMX1B, LRPAP1, LRRC47, LRRK1, LRRK2,
LSG1, LSM14A, LSM14B, LTBR, LTC4S, LXN, LYN, LYPLA1, LYST, MACROH2A1, MADD, MAFF, MAFG, MAGI3, MAGOH, MAK, MALT1, MAN2A1, MAP1B, MAP2K1, MAP2K2, MAP2K3, MAP2K4, MAP2K5, MAP2K6,
MAP2K7, MAP3K1, MAP3K10, MAP3K11, MAP3K12, MAP3K13, MAP3K19, MAP3K2, MAP3K20, MAP3K21, MAP3K3, MAP3K4, MAP3K5, MAP3K6, MAP3K7, MAP3K8, MAP3K9, MAP4K1, MAP4K2, MAP4K3, MAP4K4, MAP4K5, MAPK1, MAPK10, MAPK11,
MAPK12, MAPK13, MAPK14, MAPK15, MAPK3, MAPK4, MAPK6, MAPK7, MAPK8, MAPK8IP1, MAPK8IP2, MAPK8IP3, MAPK9, MAPKAPK2, MAPKAPK3, MAPKAPK5, MAPRE1, MAPRE2, MAPRE3, MARK1, MARK2, MARK3, MARK4, MARS1, MASP1,
MASP2, MAST1, MAST2, MAST3, MAST4, MASTL, MAT2A, MAT2B, MATK, MAVS, MAX, MBD3, MBNL1, MBNL3, MBP, MCC, MCF2, MCF2L, MCFD2, MCL1, MCM2, MCM3, MCM7, MCTS1, MDFI,
MDGA1, MDM2, MDM4, MED1, MED21, MELK, MEN1, MEOX2, MERTK, METAP1, METAP2, METTL17, METTL9, MFGE8, MFN2, MGST1, MIA3, MIB1, MIB2, MICA, MICB, MICOS10, MIER1, MINK1, MITF,
MIXL1, MKNK1, MKNK2, MLH1, MLH3, MLPH, MLX, MMP14, MMP9, MMS19, MNAT1, MOCS3, MOG, MORF4L1, MORF4L2, MOS, MPHOSPH8, MPP1, MPST, MRAS, MRE11, MRGPRX2, MRPL15, MRPL28, MRPL35,
MRPL43, MRPL45, MRPL47, MRPL49, MRPS10, MRPS18B, MRTFB, MSH2, MSH6, MSN, MSX1, MSX2, MTA2, MTF1, MTHFD1L, MTHFSD, MTIF2, MTIF3, MTMR3, MTMR9, MTOR, MTPN, MTSS1, MTX1, MTX3,
MUL1, MUS81, MUSK, MYB, MYC, MYH9, MYL12A, MYL12B, MYL9, MYLIP, MYLK, MYLK2, MYLK3, MYLK4, MYO5A, MYRF, MYRIP, NAB1, NAB2, NANOG, NANOS1, NANOS3, NAP1L1, NASP, NAV1,
NBN, NCAN, NCBP1, NCBP2, NCK1, NCK2, NCKIPSD, NCOA1, NCOA3, NCOA5, NCOA6, NCOR1, NCOR2, NCSTN, NDE1, NDEL1, NDFIP2, NDST1, NEB, NECTIN2, NEDD4, NEDD4L, NEFH, NEK1, NEK10,
NEK11, NEK2, NEK3, NEK4, NEK5, NEK6, NEK7, NEK8, NEK9, NET1, NEXN, NF1, NF2, NFAM1, NFE2L2, NFKB1, NFKB2, NFKBIA, NFKBIB, NFKBID, NFKBIE, NFKBIL1, NFKBIZ, NFX1, NFYA,
NFYC, NGEF, NGF, NGFR, NHERF4, NIBAN1, NIM1K, NIPBL, NKIRAS1, NKIRAS2, NKX2-1, NKX2-2, NKX2-3, NKX2-5, NKX3-1, NKX6-1, NKX6-3, NLK, NLRP12, NME1, NME2, NME7, NMRK2, NMT1, NOD2,
NODAL, NONO, NOP2, NOP58, NOS3, NOTCH1, NOTCH2, NOTCH3, NOTCH4, NOTO, NOVA1, NOXA1, NPAS4, NPBWR1, NPM1, NPR1, NPVF, NPY1R, NPY2R, NR1H2, NR1H3, NR1H4, NR2C2, NR2E1, NR2F1,
NR2F2, NR2F6, NR3C1, NR4A1, NR4A2, NR4A3, NR5A1, NRARP, NRAS, NRBP1, NRG1, NRP2, NSDHL, NSFL1C, NSMCE2, NSUN2, NTMT1, NTRK1, NTRK2, NTRK3, NUAK1, NUAK2, NUB1, NUDC, NUDCD2,
NUDT12, NUDT4, NUP133, NUP153, NUP160, NUP205, NUP58, NUP85, NUP98, NUTF2, NXF3, NXF5, NXT2, OBSCN, OGA, OMG, ONECUT1, OPA1, OPRD1, OPRM1, OR1D2, ORC6, OS9, OSBPL1A, OSBPL8,
OSBPL9, OSTF1, OTP, OTUB1, OTX1, OVOL2, OXSR1, OXT, P2RX7, P2RY1, P2RY2, P4HA2, P4HB, PA2G4, PABPC1, PABPC4, PACS1, PACSIN2, PACSIN3, PAFAH1B1, PAH, PAICS, PAK1, PAK2, PAK3,
PAK4, PAK5, PAK6, PALS1, PAPOLA, PARD3, PARD6B, PARP1, PARP2, PARP3, PARP4, PAWR, PAX1, PAX5, PAX7, PBK, PBRM1, PBX1, PCBP2, PCDH12, PCGF2, PCLO, PCMT1, PCNA, PDCD4,
PDCD5, PDCD6, PDCD6IP, PDCL3, PDE4D, PDE5A, PDE8A, PDGFA, PDGFB, PDGFC, PDGFRA, PDGFRB, PDIA2, PDIA3, PDIK1L, PDK1, PDK3, PDLIM5, PDPK1, PDPK2P, PDX1, PEA15, PEAK1, PEBP1, PECAM1,
PELI1, PELO, PENK, PEX1, PEX10, PEX13, PEX14, PEX19, PEX2, PEX3, PEX7, PFKFB1, PFKFB2, PFKFB3, PFKM, PFKP, PGR, PHACTR3, PHAX, PHB1, PHB2, PHIP, PHKG1, PHKG2, PHLDA3,
PI4KA, PI4KB, PIAS1, PICK1, PIK3C2A, PIK3C3, PIK3CA, PIK3CB, PIK3R1, PIK3R2, PIK3R3, PIK3R4, PIKFYVE, PIM1, PIM2, PIM3, PINK1, PITX3, PIWIL1, PIWIL2, PJA2, PKD2, PKDCC, PKIA, PKIG,
PKM, PKMYT1, PKN1, PKN2, PKN3, PKNOX1, PLA2G6, PLAT, PLCB1, PLCB2, PLCD3, PLCE1, PLCG1, PLCG2, PLD1, PLD2, PLEKHA1, PLEKHF1, PLEKHG1, PLEKHG2, PLEKHG3, PLEKHG4B, PLEKHG5, PLG, PLK1,
PLK2, PLK3, PLK4, PLPP3, PLSCR1, PLXNA3, PMAIP1, PML, PMS1, PMS2, PNCK, POLA2, POLD3, POLDIP3, POLH, POLR1B, POLR2E, POLR3C, POLR3F, POLR3H, POLR3K, POM121, POMK, PON1, POTEE,
POTEJ, POU2F3, POU3F1, POU3F4, POU4F3, POU5F1, PPARA, PPARD, PPARG, PPARGC1A, PPARGC1B, PPAT, PPID, PPM1A, PPM1L, PPP1CA, PPP1CB, PPP1CC, PPP1R12A, PPP1R12B, PPP1R12C, PPP1R13B, PPP1R15A, PPP1R15B, PPP1R16A,
PPP1R16B, PPP1R2, PPP1R27, PPP1R9B, PPP2CA, PPP2CB, PPP2R1A, PPP2R1B, PPP2R2A, PPP2R2B, PPP2R2C, PPP2R2D, PPP2R5A, PPP2R5B, PPP2R5C, PPP2R5E, PPP3CA, PPP5C, PPWD1, PRDM1, PRDM2, PRDX2, PRDX3, PREX2, PRKAA1,
PRKAA2, PRKAB1, PRKAB2, PRKACA, PRKACB, PRKACG, PRKAR1A, PRKAR1B, PRKAR2A, PRKAR2B, PRKCA, PRKCB, PRKCD, PRKCE, PRKCG, PRKCH, PRKCI, PRKCQ, PRKCZ, PRKD1, PRKD2, PRKD3, PRKDC, PRKG1, PRKN,
PRKRA, PRKX, PRKY, PROK2, PROP1, PROX1, PRP4K, PRPF6, PRPF8, PRPS1, PRPSAP1, PRRX1, PSD, PSD2, PSD3, PSD4, PSEN1, PSEN2, PSIP1, PSKH1, PSKH2, PSMA1, PSMA2, PSMA3, PSMA4,
PSMA5, PSMA7, PSMB1, PSMB2, PSMB3, PSMB5, PSMB6, PSMB7, PSMC1, PSMC2, PSMC3, PSMC4, PSMC6, PSMD1, PSMD10, PSMD11, PSMD12, PSMD13, PSMD14, PSMD2, PSMD3, PSMD4, PSMD5, PSMD6, PSMD7,
PSMD8, PSME1, PSME3, PTAFR, PTCH1, PTEN, PTGDR, PTK2, PTK2B, PTK6, PTP4A1, PTP4A2, PTPA, PTPN1, PTPN11, PTPN12, PTPN14, PTPN2, PTPN21, PTPN22, PTPN3, PTPN4, PTPN5, PTPN7, PTPN9,
PTPRA, PTPRB, PTPRC, PTPRE, PTPRF, PTPRG, PTPRH, PTPRJ, PTPRK, PTPRN, PTPRO, PTPRR, PUM1, PUM2, PVR, PXK, PXN, PYGO2, PYM1, QDPR, QKI, RAB10, RAB11A, RAB11B, RAB12,
RAB14, RAB18, RAB1A, RAB1B, RAB21, RAB22A, RAB23, RAB24, RAB27A, RAB28, RAB29, RAB2A, RAB30, RAB31, RAB32, RAB33B, RAB35, RAB37, RAB40C, RAB4A, RAB4B, RAB5A, RAB5B, RAB5C, RAB6A,
RAB6C, RAB7A, RAB8A, RAB8B, RAB9A, RABGAP1, RABGEF1, RABIF, RABL3, RAC1, RAC2, RAC3, RACK1, RAD1, RAD17, RAD18, RAD21, RAD23A, RAD23B, RAD50, RAD51, RAE1, RAF1, RAI14, RALA,
RALB, RALBP1, RALGDS, RALGPS1, RALGPS2, RAN, RANBP2, RAP1A, RAP1B, RAP2A, RAP2B, RAP2C, RAPGEF1, RAPGEF2, RAPGEF3, RAPGEF5, RARA, RARB, RARG, RASA1, RASA2, RASA3, RASGRF1, RASGRP1, RASGRP2,
RASGRP3, RASGRP4, RASL11B, RASSF1, RB1, RBBP4, RBBP5, RBCK1, RBL1, RBM14, RBM15, RBM22, RBM3, RBM8A, RBMX2, RBPJ, RBPMS, RBSN, RBX1, RCHY1, RCOR1, RDH10, RELA, RERE, REST,
RET, RETREG1, REV1, RFC1, RFC2, RFC3, RFC4, RFFL, RFXANK, RGL1, RGL2, RGS14, RGS19, RGS3, RGS4, RGS9, RHEB, RHOA, RHOB, RHOC, RHOF, RHOT1, RHOT2, RIC8A, RIMS2,
RIN2, RINT1, RIOK1, RIOK2, RIOK3, RIOX1, RIPK1, RIPK2, RIPK3, RIPK4, RIT1, RNASEL, RND1, RND2, RND3, RNF10, RNF14, RNF141, RNF146, RNF168, RNF20, RNF216, RNF31, RNF4, RNF5,
RNF6, RNF7, RNGTT, ROBO1, ROBO4, ROCK1, ROCK2, ROR1, ROR2, RORA, ROS1, RPA1, RPA2, RPGRIP1L, RPH3A, RPH3AL, RPL13, RPL15, RPL17, RPL18, RPL19, RPL22, RPL23, RPL23A, RPL26,
RPL26L1, RPL27A, RPL3, RPL30, RPL35, RPL4, RPL5, RPL6, RPL7, RPL7A, RPL8, RPL9, RPLP0, RPS11, RPS15, RPS2, RPS21, RPS24, RPS25, RPS3, RPS3A, RPS4X, RPS5, RPS6, RPS6KA1,
RPS6KA2, RPS6KA3, RPS6KA4, RPS6KA5, RPS6KA6, RPS6KB1, RPS6KB2, RPS6KC1, RPS7, RPS8, RPSA, RPTOR, RRAGA, RRAGC, RRAS2, RREB1, RRM2, RRM2B, RSF1, RSRC1, RTKN, RTN4, RUNDC3A, RUVBL1, RUVBL2,
RXRA, RYK, SAMD4A, SAR1A, SAR1B, SARNP, SARS1, SATB1, SATB2, SBDS, SBF2, SCAP, SCFD1, SCNN1G, SCRIB, SCYL1, SCYL2, SCYL3, SDAD1, SDCBP, SEC22B, SEC23A, SEC23B, SEC23IP, SEC24A,
SEC24B, SEC61A1, SEC61A2, SEC61B, SEC62, SECISBP2, SELENOS, SENP1, SEPSECS, SEPTIN2, SERBP1, SET, SETD2, SETDB1, SETX, SF3A1, SF3B2, SFN, SFPQ, SGK1, SGK3, SGPL1, SGSM3, SH2B2, SH2B3,
SH2D1A, SH2D2A, SH2D3A, SH2D3C, SH3D19, SH3GLB1, SH3KBP1, SH3RF1, SHANK1, SHANK3, SHB, SHC1, SHC2, SHC3, SHH, SHMT1, SHOC2, SHPRH, SIAH1, SIAH2, SIGIRR, SIK1, SIK2, SIK3, SIN3A,
SIPA1L2, SIRT1, SIX1, SIX2, SIX4, SKAP1, SKAP2, SKIL, SKP1, SLA2, SLC11A1, SLC25A3, SLC25A36, SLC25A4, SLC25A5, SLC25A6, SLC30A1, SLC30A5, SLC30A9, SLC7A8, SLC9A1, SLF1, SLK, SLX4, SMAD1,
SMAD2, SMAD3, SMAD4, SMAD5, SMAP1, SMAP2, SMARCA1, SMARCA4, SMARCA5, SMARCB1, SMARCC1, SMC1A, SMC2, SMC3, SMC5, SMC6, SMG5, SMNDC1, SMPD3, SMURF1, SNAI1, SNCA, SNCAIP, SNCG, SND1,
SNIP1, SNRK, SNW1, SNX1, SNX13, SNX14, SNX15, SNX16, SNX17, SNX2, SNX3, SNX5, SNX6, SNX9, SOCS1, SOCS2, SOCS3, SOCS5, SOCS6, SOCS7, SOD1, SON, SORBS1, SORBS3, SOS1,
SOS2, SOWAHC, SOX18, SOX2, SOX30, SOX5, SOX6, SP1, SP100, SP3, SPAG9, SPATA13, SPECC1L, SPEG, SPG21, SPHK1, SPINT1, SPRED1, SPRED2, SPTAN1, SPTBN1, SQSTM1, SRC, SRCAP, SRCIN1,
SREBF1, SREBF2, SRF, SRMS, SRP14, SRP19, SRP54, SRP72, SRP9, SRPK1, SRPK2, SRPK3, SRPRA, SRRT, SRSF1, SRSF10, SSH1, SSR1, SSRP1, STAB2, STAM, STAM2, STAMBP, STAP1, STAT1,
STAT2, STAT3, STAT5A, STAT5B, STAT6, STIP1, STK11, STK16, STK17A, STK17B, STK24, STK25, STK26, STK3, STK32A, STK32B, STK32C, STK33, STK35, STK36, STK38, STK38L, STK39, STK4, STK40,
STMN3, STRADA, STRADB, STRAP, STRN, STRN3, STUB1, STX12, STX16, STX18, STX2, STX3, STX4, STX5, STX6, STX7, SUCLA2, SUMO1, SUMO2, SUN1, SUN2, SUPT16H, SUPT20H, SUPT6H, SUPT7L,
SYK, SYNCRIP, SYNE2, SYNJ1, SYNRG, SYT1, SYTL2, TAB1, TAB2, TACR1, TAF1, TAF11, TAF3, TAF4, TAF5, TAF8, TAF9, TAFAZZIN, TAL1, TANC1, TANC2, TAOK1, TAOK2, TAOK3, TAPT1,
TARBP2, TARS1, TAX1BP3, TBC1D1, TBC1D14, TBC1D20, TBC1D22A, TBC1D22B, TBC1D2B, TBCK, TBK1, TBL1X, TBL1XR1, TBL1Y, TBP, TBPL1, TBPL2, TBX1, TBX15, TBX3, TBX5, TCF3, TCF7L2, TCIRG1, TEAD1,
TEAD2, TEAD4, TEC, TEK, TERF1, TERF2, TESK2, TEX14, TFCP2, TFDP1, TFDP2, TFDP3, TFEB, TGFB1, TGFB3, TGFBR1, TGFBR2, TGIF1, TGS1, TH, THBD, THBS1, THEMIS, THOC1, THOC2,
THOC3, THOC5, THRA, THY1, TIA1, TIAL1, TIAM1, TIAM2, TICAM1, TIE1, TIMM17A, TIMM44, TIMM9, TIMP3, TIPARP, TJP1, TLE1, TLE4, TLK1, TLK2, TLN1, TLR1, TLR2, TLR3, TLR4,
TLR6, TMPRSS6, TNF, TNFAIP1, TNFRSF10B, TNFRSF11B, TNFRSF1A, TNFRSF25, TNFSF11, TNIK, TNIP1, TNIP2, TNK2, TNKS, TNKS2, TNNI3, TNNI3K, TNPO1, TNRC6A, TNRC6B, TNRC6C, TNS3, TOB1, TOB2, TOLLIP,
TOM1, TOM1L2, TOMM20, TOMM22, TOMM40, TOMM70, TONSL, TOP1, TOP2A, TOP2B, TOPBP1, TOR1A, TOR1AIP1, TOR1B, TP53, TP53BP1, TP53BP2, TP53I3, TPH1, TPH2, TPK1, TPM1, TPR, TPT1, TPTE,
TRAF2, TRAF3, TRAF4, TRAF6, TRAF7, TRAM1, TRAPPC3, TRAPPC4, TRAT1, TRIB1, TRIB2, TRIB3, TRIM23, TRIM25, TRIM28, TRIM46, TRIO, TRIP13, TRMT1L, TRMT6, TRNAU1AP, TRPA1, TRPC1, TRPM6, TRPS1,
TRPV5, TRPV6, TSC1, TSC2, TSG101, TSSK1B, TSSK2, TSSK4, TSSK6, TTBK2, TTK, TTN, TUBA1A, TUBA1B, TUBA1C, TUBB, TUBB2B, TUBB4B, TUT4, TWF1, TXK, TXN, TXN2, TXNIP, TYMP,
UACA, UBASH3A, UBC, UBE2A, UBE2B, UBE2D1, UBE2D2, UBE2D3, UBE2G1, UBE2H, UBE2I, UBE2J1, UBE2K, UBE2L3, UBE2N, UBE2Q2, UBE2S, UBE2V1, UBE2V2, UBE3A, UBLCP1, UBN1, UBQLN1, UBQLN2, UBQLN4,
UBR2, UBR3, UBR4, UBR5, UBTF, UCKL1, UCN, UFD1, UHMK1, ULK1, ULK2, ULK3, ULK4, UMPS, UNC119, UNC13B, UNC13C, UNC13D, UNC5C, UNC93B1, UPF1, UPF2, UQCRFS1, URAD, URI1,
UROS, USF1, USH1G, USO1, USP10, USP12, USP14, USP15, USP33, USP39, USP4, USP46, USP7, UTRN, VAPA, VAPB, VARS1, VAV1, VAV2, VAV3, VBP1, VCAM1, VCAN, VCL, VCP,
VDAC1, VDAC2, VDR, VEGFA, VHL, VIPAS39, VPS26A, VPS26B, VPS26C, VPS36, VPS4B, VRK1, VRK2, VRK3, VSIG4, VSX1, VSX2, VTA1, VTI1A, VTI1B, VTN, VWF, WAPL, WARS1, WASF2,
WASL, WDR1, WDR12, WDR33, WDR44, WDR48, WDR7, WDR83, WDTC1, WEE1, WEE2, WFS1, WNK1, WNK2, WWOX, WWP1, WWP2, WWTR1, XCR1, XDH, XIAP, XPA, XPO1, XPO6, XPO7,
XPR1, XRCC1, XRCC4, XRCC5, XRCC6, YBX1, YBX2, YBX3, YES1, YKT6, YOD1, YWHAB, YWHAE, YWHAG, YWHAH, YWHAQ, YWHAZ, YY1, ZAP70, ZC3HC1, ZDHHC13, ZDHHC17, ZEB1, ZEB2, ZFAND5,
ZFP36, ZFP36L2, ZFR, ZFYVE16, ZFYVE9, ZIC1, ZMIZ1, ZMYND11, ZMYND8, ZNF175, ZNF24, ZNF384, ZNF443, ZNF675
